Organism: Xenopus tropicalis
Source: Gene Ontology annotations
Aspect: biological process
Evidence codes: IBA biological aspect of ancestor

Genes annotated directly (1):
- akirin2 (akirin 2): involved in, IBA

Further genes annotated to more specific terms (111):
- alpk1 (alpha kinase 1)
- armh1 (armadillo like helical domain containing 1)
- brcc3 (BRCA1/BRCA2-containing complex subunit 3)
- cadm1 (cell adhesion molecule 1)
- ccdc134 (coiled-coil domain containing 134)
- cgas (cyclic GMP-AMP synthase)
- crtam (cytotoxic and regulatory T cell molecule)
- dhx58 (DEXH-box helicase 58)
- ecsit (ECSIT signalling integrator)
- ifih1 (interferon induced, with helicase C domain 1)
- ikbke (inhibitor of nuclear factor kappa B kinase subunit epsilon)
- lats2 (large tumor suppressor kinase 2)
- LOC100485358 (toll-like receptor 2)
- LOC100485927 (toll-like receptor 2 type-2)
- LOC100487218 (uncharacterized LOC100487218)
- LOC100487921 (zinc finger CCHC domain-containing protein 3-like)
- LOC100487973 (toll-like receptor 2)
- LOC100488231 (zinc finger CCHC domain-containing protein 3-like)
- LOC100488592 (zinc finger CCHC domain-containing protein 3-like)
- LOC100490602 (natural cytotoxicity triggering receptor 3)
- LOC100490809 (uncharacterized LOC100490809)
- LOC100491693 (uncharacterized LOC100491693)
- LOC100495147 (zinc finger CCHC domain-containing protein 3-like)
- LOC100495326
- LOC100495962 (toll-like receptor 8)
- LOC100498266 (zinc finger CCHC domain-containing protein 3-like)
- LOC100498493
- LOC101730673 (zinc finger CCHC domain-containing protein 3)
- LOC101730707 (uncharacterized LOC101730707)
- LOC101732196 (apoptosis-associated speck-like protein containing a CARD)
- LOC101732841 (zinc finger CCHC domain-containing protein 3-like)
- LOC101733659
- LOC101734126 (cell adhesion molecule 2-like)
- LOC105945805 (zinc finger CCHC domain-containing protein 3-like)
- LOC105945919 (zinc finger CCHC domain-containing protein 3-like)
- LOC108644487 (neurofilament heavy polypeptide-like)
- LOC108645259 (uncharacterized LOC108645259)
- LOC108645355 (uncharacterized LOC108645355)
- LOC108645586 (zinc finger CCHC domain-containing protein 3-like)
- LOC108648783
- LOC116406494 (zinc finger CCHC domain-containing protein 3-like)
- LOC116406954 (zinc finger CCHC domain-containing protein 3-like)
- LOC116407075 (zinc finger CCHC domain-containing protein 3-like)
- LOC116407562 (NACHT, LRR and PYD domains-containing protein 1b allele 3-like)
- LOC116407615 (zinc finger CCHC domain-containing protein 3-like)
- LOC116407632 (NACHT, LRR and PYD domains-containing protein 1b allele 2-like)
- LOC116407934 (zinc finger CCHC domain-containing protein 3-like)
- LOC116407952 (uncharacterized LOC116407952)
- LOC116407978 (uncharacterized LOC116407978)
- LOC116408205 (zinc finger CCHC domain-containing protein 3-like)
- LOC116408363 (zinc finger CCHC domain-containing protein 3-like)
- LOC116408366 (uncharacterized LOC116408366)
- LOC116409443 (zinc finger CCHC domain-containing protein 3-like)
- LOC116409444 (zinc finger CCHC domain-containing protein 3-like)
- LOC116409445 (zinc finger CCHC domain-containing protein 3-like)
- LOC116409470
- LOC116410477 (uncharacterized LOC116410477)
- LOC116410487 (uncharacterized LOC116410487)
- LOC116410504 (natural cytotoxicity triggering receptor 3-like)
- LOC116410505 (natural cytotoxicity triggering receptor 3-like)
- LOC116410507 (natural cytotoxicity triggering receptor 3-like)
- LOC116410508 (uncharacterized LOC116410508)
- LOC116410509 (natural cytotoxicity triggering receptor 3-like)
- LOC116410520 (uncharacterized LOC116410520)
- LOC116410870 (zinc finger CCHC domain-containing protein 3-like)
- LOC116410896 (uncharacterized LOC116410896)
- LOC116411055 (uncharacterized LOC116411055)
- LOC116411056 (zinc finger CCHC domain-containing protein 3-like)
- LOC116411112 (uncharacterized LOC116411112)
- LOC116411521 (zinc finger CCHC domain-containing protein 3-like)
- lrrc19 (leucine rich repeat containing 19)
- mavs (mitochondrial antiviral signaling protein)
- MGC147231 (uncharacterized protein MGC147231)
- myd88 (myeloid differentiation primary response 88)
- ncr3 (natural cytotoxicity triggering receptor 3)
- nek7 (NIMA-related kinase 7)
- nlrc5 (NLR family CARD domain containing 5)
- nlrp1 (NLR family, pyrin domain containing 1)
- nod1 (nucleotide binding oligomerization domain containing 1)
- parp9 (poly(ADP-ribose) polymerase family member 9)
- rasgrp1 (RAS guanyl releasing protein 1)
- rasgrp4 (RAS guanyl releasing protein 4)
- rigi (RNA sensor RIG-I)
- ripk2 (receptor interacting serine/threonine kinase 2)
- sting1 (stimulator of interferon response cGAMP interactor 1)
- tbk1 (TANK binding kinase 1)
- ticam1 (TIR domain-containing adapter molecule 1)
- tifa (TRAF-interacting protein with forkhead-associated domain)
- tirap (toll-interleukin 1 receptor (TIR) domain containing adaptor protein)
- tlr1 (toll-like receptor 1)
- tlr13 (toll-like receptor 13)
- tlr14.2 (toll-like receptor14 isotype 2)
- tlr14.3 (toll-like receptor14 isotype 3)
- tlr2 (toll like receptor 2)
- tlr21 (toll-like receptor 21)
- tlr22 (toll-like receptor 22)
- tlr5 (toll like receptor 5)
- tlr6 (toll like receptor 6)
- tlr7 (toll like receptor 7)
- tlr8 (toll like receptor 8)
- tlr9 (toll like receptor 9)
- tnip2 (TNFAIP3 interacting protein 2)
- traf3 (TNF receptor associated factor 3)
- traf3ip3 (TRAF3 interacting protein 3)
- unc93b1 (unc-93 homolog B1, TLR signaling regulator)
- wdfy1 (WD repeat and FYVE domain containing 1)
- XB5889249 (provisional ortholog of toll like receptor 1)
- XB5957862 (hypothetical protein LOC100145109)
- xiap (X-linked inhibitor of apoptosis)
- zbp1 (Z-DNA binding protein 1)
- zdhhc5 (zinc finger, DHHC-type containing 5)

GO term: positive regulation of innate immune response
Any process that activates or increases the frequency, rate or extent of the innate immune response, the organism's first line of defense against infection.
Identifier: GO:0045089
Synonyms: up regulation of innate immune response; up-regulation of innate immune response; upregulation of innate immune response
Parent terms: is a positive regulation of response to biotic stimulus; is a positive regulation of defense response; is a positive regulation of response to external stimulus; is a regulation of innate immune response; is a positive regulation of immune response
Regulates: positively regulates innate immune response
Child terms with annotated genes: activation of innate immune response (89); positive regulation of natural killer cell mediated immunity (13); positive regulation of response to type II interferon (2); positive regulation of type I interferon-mediated signaling pathway (1); positive regulation of pattern recognition receptor signaling pathway (7)
